Organism: Homo sapiens
Source: Harmonizome dataset HMDB Metabolites of Enzymes
Set type: metabolite
Association: protein-metabolite associations by manual literature curation
Measurement: association by literature curation

Genes (80):
ACAP1, ASAP1, ATP10A, ATP10B, ATP10D, ATP11A, ATP11B, ATP11C, ATP8A1, ATP8A2, ATP8B1, ATP8B2, ATP8B3, ATP8B4, ATP9A, CAVIN2, INPP5D, INPPL1, PIGA, PIGB, PIGC, PIGF, PIGG, PIGH, PIGL,
PIGM, PIGN, PIGO, PIGQ, PIGS, PIGT, PIGU, PIGV, PIGW, PIGX, PIGY, PIGZ, PIK3C3, PIK3CA, PIK3CB, PIK3CD, PIK3CG, PIP4P1, PIP4P2, PISD, PITPNA, PITPNB, PITPNC1, PITPNM1, PITPNM2,
PITPNM3, PLA1A, PLCB1, PLCB2, PLCB3, PLCB4, PLCD1, PLCD3, PLCD4, PLCE1, PLCG1, PLCG2, PLCH1, PLCH2, PLCXD1, PLCXD2, PLCXD3, PLCZ1, PLEKHA8, PLSCR1, PLSCR2, PLSCR3, PLSCR4, PLSCR5, PLTP,
PREX1, PTDSS1, PTDSS2, PTEN, TPTE2

Gene set: PIP2(16:0/20:1(11Z))
Link: http://www.hmdb.ca/metabolites/HMDB10039
